Relations of Homo sapiens TLX1 in MSigDB transcription factor motif sets, through Pathway Commons

TLX1 has its expression controlled by CUX1; FOXD1; GATA1; MAF; MAZ; PBX1; REL; RELA; SMAD3; TP53; VDR; ZBTB14; ZEB1; ZNF384.